Organism: Homo sapiens
Source: miEAA, miRWalk Pathways mature

microRNAs (32):
hsa-miR-124-3p, hsa-miR-26b-5p, hsa-miR-222-3p, hsa-miR-155-5p, hsa-miR-331-3p, hsa-let-7b-5p, hsa-miR-16-5p, hsa-miR-92b-3p, hsa-miR-937-3p, hsa-miR-1301-3p, hsa-miR-375-3p, hsa-miR-142-3p, hsa-let-7e-5p, hsa-miR-98-5p, hsa-miR-30a-5p, hsa-miR-25-3p, hsa-miR-10b-5p, hsa-miR-140-3p, hsa-miR-19b-3p, hsa-miR-361-5p, hsa-miR-1-3p, hsa-miR-29b-2-5p, hsa-miR-17-5p, hsa-miR-9-5p, hsa-miR-92a-3p,
hsa-miR-15b-5p, hsa-miR-744-5p, hsa-miR-130b-3p, hsa-miR-218-5p, hsa-miR-320a-3p, hsa-miR-193b-3p, hsa-miR-30c-5p

microRNA set: P02746 Heme biosynthesis
